microRNA set: cellular response to lipopolysaccharide (GO:0071222)
Species: Homo sapiens
Database: miEAA, GO Annotations indirect mature

microRNAs (1220):
hsa-miR-6818-3p, hsa-miR-486-5p, hsa-miR-6089, hsa-miR-7157-3p, hsa-miR-4434, hsa-miR-128-1-5p, hsa-miR-5696, hsa-miR-4676-5p, hsa-miR-183-3p, hsa-miR-551b-5p, hsa-miR-3689d, hsa-miR-30a-5p, hsa-miR-6780a-3p, hsa-miR-4421, hsa-miR-4745-5p, hsa-miR-4778-3p, hsa-miR-1253, hsa-miR-4447, hsa-miR-3152-5p, hsa-miR-302c-3p, hsa-miR-6726-5p, hsa-miR-1343-5p, hsa-miR-496, hsa-miR-2682-3p, hsa-miR-1304-3p,
hsa-miR-195-5p, hsa-miR-4291, hsa-miR-5583-3p, hsa-miR-548bb-3p, hsa-miR-4484, hsa-miR-575, hsa-miR-124-5p, hsa-miR-98-5p, hsa-miR-6720-5p, hsa-miR-27b-5p, hsa-miR-27b-3p, hsa-miR-6890-3p, hsa-miR-548ak, hsa-miR-582-3p, hsa-miR-29c-3p, hsa-miR-4790-3p, hsa-miR-518e-5p, hsa-miR-582-5p, hsa-miR-372-3p, hsa-miR-4682, hsa-miR-4715-3p, hsa-miR-214-3p, hsa-miR-126-3p, hsa-miR-634, hsa-miR-8052,
hsa-miR-603, hsa-miR-651-3p, hsa-miR-3911, hsa-miR-4735-5p, hsa-miR-6842-3p, hsa-miR-6733-3p, hsa-miR-631, hsa-miR-3156-5p, hsa-miR-3529-3p, hsa-miR-4763-5p, hsa-miR-151b, hsa-miR-522-5p, hsa-miR-6797-3p, hsa-miR-4779, hsa-miR-186-5p, hsa-miR-6509-5p, hsa-miR-208a-3p, hsa-miR-6745, hsa-miR-6833-3p, hsa-miR-3148, hsa-miR-24-3p, hsa-miR-107, hsa-miR-6124, hsa-miR-938, hsa-miR-6849-3p,
hsa-miR-6880-5p, hsa-miR-6852-3p, hsa-miR-548aj-3p, hsa-miR-4694-3p, hsa-miR-4509, hsa-miR-1251-3p, hsa-miR-4257, hsa-miR-6129, hsa-miR-302b-3p, hsa-miR-6516-5p, hsa-miR-4668-3p, hsa-miR-939-3p, hsa-miR-202-3p, hsa-miR-4659a-3p, hsa-miR-518d-5p, hsa-miR-4436a, hsa-miR-152-5p, hsa-miR-23a-3p, hsa-miR-4303, hsa-miR-25-3p, hsa-miR-433-3p, hsa-miR-26b-5p, hsa-miR-4635, hsa-miR-876-3p, hsa-miR-548a-3p,
hsa-let-7g-5p, hsa-miR-6773-3p, hsa-miR-4454, hsa-miR-146a-5p, hsa-miR-3163, hsa-miR-5579-3p, hsa-miR-548j-3p, hsa-miR-3194-3p, hsa-miR-676-5p, hsa-miR-122-5p, hsa-miR-6868-3p, hsa-miR-7106-5p, hsa-miR-1226-3p, hsa-miR-513a-5p, hsa-miR-518f-5p, hsa-miR-6800-5p, hsa-miR-340-5p, hsa-miR-217-5p, hsa-miR-224-5p, hsa-miR-518a-5p, hsa-miR-127-5p, hsa-miR-3686, hsa-miR-542-3p, hsa-miR-4517, hsa-miR-525-5p,
hsa-miR-548az-5p, hsa-miR-6893-5p, hsa-miR-181b-5p, hsa-miR-29b-3p, hsa-miR-3975, hsa-miR-28-5p, hsa-miR-4327, hsa-miR-452-5p, hsa-miR-29a-3p, hsa-miR-376c-5p, hsa-miR-8485, hsa-miR-3941, hsa-miR-6715b-3p, hsa-miR-665, hsa-miR-520a-5p, hsa-miR-6740-3p, hsa-miR-19a-5p, hsa-miR-205-5p, hsa-miR-4472, hsa-miR-4423-5p, hsa-miR-548aq-5p, hsa-miR-7162-5p, hsa-miR-346, hsa-miR-3190-5p, hsa-miR-125a-3p,
hsa-miR-6870-5p, hsa-miR-324-5p, hsa-miR-155-3p, hsa-miR-4520-5p, hsa-miR-1288-5p, hsa-miR-7703, hsa-miR-548aq-3p, hsa-miR-506-3p, hsa-miR-548ay-5p, hsa-miR-4511, hsa-miR-2114-3p, hsa-miR-6888-3p, hsa-miR-4288, hsa-miR-96-3p, hsa-miR-4797-5p, hsa-miR-5691, hsa-miR-155-5p, hsa-miR-197-3p, hsa-miR-513b-5p, hsa-miR-337-3p, hsa-miR-1299, hsa-miR-628-3p, hsa-miR-3907, hsa-miR-34b-3p, hsa-miR-7110-3p,
hsa-miR-571, hsa-miR-181c-5p, hsa-miR-483-3p, hsa-miR-5197-3p, hsa-miR-527, hsa-miR-363-5p, hsa-miR-4742-3p, hsa-miR-548ar-5p, hsa-miR-6776-5p, hsa-miR-6514-5p, hsa-miR-1225-3p, hsa-miR-650, hsa-miR-122-3p, hsa-miR-660-3p, hsa-miR-1321, hsa-miR-6728-3p, hsa-miR-642a-3p, hsa-miR-548av-3p, hsa-miR-6757-3p, hsa-miR-372-5p, hsa-miR-548aj-5p, hsa-miR-520d-3p, hsa-miR-6763-5p, hsa-miR-3692-3p, hsa-miR-3119,
hsa-miR-6509-3p, hsa-miR-3680-3p, hsa-miR-4726-5p, hsa-miR-6762-5p, hsa-let-7i-5p, hsa-miR-6783-5p, hsa-miR-3137, hsa-miR-668-3p, hsa-miR-1307-3p, hsa-miR-362-3p, hsa-let-7a-2-3p, hsa-miR-559, hsa-miR-656-3p, hsa-miR-221-3p, hsa-miR-193a-3p, hsa-miR-3174, hsa-miR-4729, hsa-miR-6810-5p, hsa-miR-4279, hsa-miR-766-5p, hsa-miR-4458, hsa-miR-922, hsa-miR-6747-5p, hsa-miR-4723-3p, hsa-miR-326,
hsa-miR-6814-5p, hsa-miR-526b-3p, hsa-miR-6884-3p, hsa-miR-7160-5p, hsa-miR-6829-3p, hsa-miR-4676-3p, hsa-miR-210-5p, hsa-miR-8073, hsa-miR-664a-3p, hsa-miR-296-5p, hsa-miR-3183, hsa-miR-1-3p, hsa-miR-670-3p, hsa-miR-3670, hsa-miR-6781-3p, hsa-miR-505-3p, hsa-miR-4485-5p, hsa-miR-6721-5p, hsa-miR-6076, hsa-miR-548aw, hsa-miR-4651, hsa-miR-9500, hsa-miR-6894-5p, hsa-miR-4685-3p, hsa-miR-6887-3p,
hsa-miR-5702, hsa-miR-3132, hsa-miR-6883-3p, hsa-miR-6847-5p, hsa-miR-127-3p, hsa-miR-4691-5p, hsa-miR-4728-5p, hsa-miR-4519, hsa-miR-6504-3p, hsa-miR-1914-3p, hsa-miR-125a-5p, hsa-miR-130b-5p, hsa-miR-548u, hsa-miR-4747-5p, hsa-miR-181a-5p, hsa-miR-374b-3p, hsa-miR-744-3p, hsa-miR-6891-3p, hsa-miR-3689a-3p, hsa-miR-191-5p, hsa-miR-4306, hsa-miR-6504-5p, hsa-miR-329-3p, hsa-miR-3919, hsa-miR-6071,
hsa-miR-374c-3p, hsa-miR-211-5p, hsa-miR-129-5p, hsa-miR-499b-3p, hsa-miR-1911-3p, hsa-miR-502-3p, hsa-miR-6860, hsa-miR-30b-3p, hsa-miR-4709-5p, hsa-miR-6894-3p, hsa-miR-577, hsa-miR-6769a-3p, hsa-miR-4496, hsa-miR-1261, hsa-miR-3677-5p, hsa-miR-5706, hsa-miR-6134, hsa-miR-3122, hsa-miR-3928-5p, hsa-miR-1293, hsa-miR-323a-5p, hsa-miR-6883-5p, hsa-miR-6730-5p, hsa-miR-1287-3p, hsa-miR-6809-3p,
hsa-miR-6759-3p, hsa-miR-601, hsa-miR-494-3p, hsa-miR-4738-3p, hsa-miR-92a-1-5p, hsa-miR-6878-3p, hsa-miR-497-3p, hsa-miR-5692a, hsa-miR-8081, hsa-miR-5196-5p, hsa-miR-6812-3p, hsa-miR-199a-3p, hsa-miR-4317, hsa-miR-3646, hsa-miR-764, hsa-miR-4272, hsa-miR-138-1-3p, hsa-miR-5580-3p, hsa-miR-3977, hsa-miR-485-5p, hsa-miR-1303, hsa-miR-27a-3p, hsa-miR-655-5p, hsa-miR-4681, hsa-miR-4516,
hsa-miR-4755-5p, hsa-miR-5692b, hsa-miR-516b-5p, hsa-miR-4482-3p, hsa-miR-708-5p, hsa-miR-330-5p, hsa-miR-6877-5p, hsa-miR-6838-5p, hsa-miR-2276-5p, hsa-miR-633, hsa-let-7g-3p, hsa-miR-4768-5p, hsa-miR-30d-5p, hsa-miR-204-5p, hsa-miR-519d-3p, hsa-miR-5688, hsa-miR-4667-5p, hsa-miR-4725-5p, hsa-miR-1296-5p, hsa-miR-548ad-5p, hsa-miR-4282, hsa-miR-192-5p, hsa-miR-378a-5p, hsa-miR-1273c, hsa-miR-96-5p,
hsa-miR-3913-5p, hsa-miR-4424, hsa-miR-140-5p, hsa-miR-1262, hsa-miR-1277-5p, hsa-miR-186-3p, hsa-miR-3198, hsa-miR-8060, hsa-miR-513b-3p, hsa-miR-1470, hsa-miR-3924, hsa-miR-3622b-5p, hsa-miR-504-3p, hsa-miR-30b-5p, hsa-miR-4756-5p, hsa-miR-548c-5p, hsa-miR-154-3p, hsa-miR-7113-3p, hsa-miR-3185, hsa-miR-548e-5p, hsa-miR-1234-3p, hsa-miR-384, hsa-miR-3679-3p, hsa-miR-4323, hsa-miR-141-5p,
hsa-miR-8071, hsa-miR-885-3p, hsa-miR-21-5p, hsa-miR-3152-3p, hsa-miR-586, hsa-miR-6769a-5p, hsa-miR-548f-3p, hsa-miR-761, hsa-miR-548bb-5p, hsa-miR-548s, hsa-miR-3916, hsa-miR-4650-3p, hsa-miR-30c-2-3p, hsa-miR-451a, hsa-miR-4653-5p, hsa-miR-1247-3p, hsa-miR-4708-5p, hsa-let-7b-5p, hsa-miR-98-3p, hsa-miR-6088, hsa-miR-548d-3p, hsa-miR-8055, hsa-miR-15a-5p, hsa-miR-2467-3p, hsa-miR-6130,
hsa-miR-5008-3p, hsa-miR-148b-3p, hsa-miR-5681b, hsa-miR-766-3p, hsa-miR-6812-5p, hsa-miR-605-3p, hsa-miR-1180-3p, hsa-miR-648, hsa-miR-1236-3p, hsa-miR-185-5p, hsa-miR-6809-5p, hsa-miR-4772-3p, hsa-miR-3191-3p, hsa-miR-200c-3p, hsa-miR-3689c, hsa-miR-484, hsa-miR-4793-5p, hsa-miR-885-5p, hsa-miR-3134, hsa-miR-3161, hsa-miR-483-5p, hsa-miR-6791-3p, hsa-miR-6871-5p, hsa-miR-3179, hsa-miR-541-3p,
hsa-miR-4460, hsa-miR-892c-3p, hsa-miR-16-5p, hsa-miR-4768-3p, hsa-miR-4307, hsa-miR-3691-5p, hsa-miR-574-5p, hsa-miR-7111-3p, hsa-miR-19a-3p, hsa-miR-4647, hsa-miR-135b-5p, hsa-miR-543, hsa-miR-548n, hsa-miR-6866-5p, hsa-miR-4717-5p, hsa-miR-512-3p, hsa-miR-329-5p, hsa-miR-335-3p, hsa-miR-1233-3p, hsa-miR-6500-3p, hsa-miR-612, hsa-miR-6851-5p, hsa-miR-642b-5p, hsa-miR-3943, hsa-miR-5087,
hsa-miR-6742-5p, hsa-miR-4284, hsa-miR-550a-3p, hsa-miR-520g-3p, hsa-miR-4446-3p, hsa-miR-6515-3p, hsa-miR-106b-5p, hsa-miR-557, hsa-miR-412-3p, hsa-miR-3123, hsa-miR-338-5p, hsa-miR-4433a-3p, hsa-miR-523-5p, hsa-miR-6780a-5p, hsa-miR-181d-5p, hsa-miR-3940-3p, hsa-miR-6790-3p, hsa-miR-1281, hsa-miR-6777-3p, hsa-miR-1289, hsa-miR-1304-5p, hsa-miR-4732-5p, hsa-miR-4259, hsa-miR-548az-3p, hsa-miR-5194,
hsa-miR-6779-5p, hsa-miR-33a-5p, hsa-miR-5586-3p, hsa-miR-516a-3p, hsa-miR-4725-3p, hsa-miR-5089-5p, hsa-miR-212-5p, hsa-miR-629-3p, hsa-miR-6878-5p, hsa-miR-548i, hsa-miR-151a-5p, hsa-let-7c-5p, hsa-miR-93-5p, hsa-miR-619-5p, hsa-miR-7110-5p, hsa-miR-375-3p, hsa-miR-888-5p, hsa-miR-873-3p, hsa-miR-500a-3p, hsa-miR-3133, hsa-miR-573, hsa-miR-6805-3p, hsa-miR-150-5p, hsa-miR-940, hsa-miR-585-5p,
hsa-miR-367-5p, hsa-miR-616-5p, hsa-miR-320a-3p, hsa-miR-6127, hsa-miR-6888-5p, hsa-miR-6845-3p, hsa-miR-562, hsa-miR-769-5p, hsa-miR-199a-5p, hsa-miR-499a-5p, hsa-miR-301b-5p, hsa-miR-3115, hsa-miR-624-3p, hsa-miR-4804-5p, hsa-miR-8085, hsa-miR-3124-3p, hsa-miR-376b-5p, hsa-miR-6816-3p, hsa-miR-8056, hsa-miR-6785-5p, hsa-miR-592, hsa-miR-17-3p, hsa-miR-6842-5p, hsa-miR-100-5p, hsa-miR-424-5p,
hsa-miR-3187-5p, hsa-miR-4727-3p, hsa-miR-1179, hsa-miR-3202, hsa-miR-4799-5p, hsa-miR-558, hsa-miR-154-5p, hsa-miR-4796-3p, hsa-miR-3614-5p, hsa-miR-183-5p, hsa-miR-3120-5p, hsa-miR-548j-5p, hsa-miR-6873-3p, hsa-miR-548ac, hsa-miR-302a-5p, hsa-miR-4261, hsa-miR-4721, hsa-miR-6881-5p, hsa-miR-20a-3p, hsa-miR-877-5p, hsa-miR-3684, hsa-miR-4670-3p, hsa-miR-1231, hsa-miR-196a-5p, hsa-miR-3125,
hsa-miR-608, hsa-miR-4712-3p, hsa-miR-510-3p, hsa-miR-1295b-5p, hsa-miR-4756-3p, hsa-miR-4763-3p, hsa-miR-371b-5p, hsa-miR-6507-5p, hsa-miR-3655, hsa-miR-20a-5p, hsa-miR-942-5p, hsa-miR-6861-5p, hsa-miR-3650, hsa-miR-5690, hsa-miR-33b-5p, hsa-miR-544b, hsa-miR-3678-3p, hsa-miR-7114-5p, hsa-miR-943, hsa-miR-18a-5p, hsa-miR-7515, hsa-miR-3612, hsa-miR-197-5p, hsa-miR-623, hsa-miR-1207-5p,
hsa-miR-30c-5p, hsa-miR-508-3p, hsa-let-7b-3p, hsa-miR-520b-3p, hsa-miR-34a-3p, hsa-miR-4328, hsa-miR-448, hsa-miR-6808-5p, hsa-miR-7975, hsa-miR-497-5p, hsa-miR-4537, hsa-miR-4522, hsa-miR-378a-3p, hsa-miR-4752, hsa-miR-501-3p, hsa-miR-6867-3p, hsa-miR-3177-5p, hsa-miR-142-3p, hsa-miR-6826-3p, hsa-miR-526b-5p, hsa-miR-4719, hsa-miR-302a-3p, hsa-miR-569, hsa-miR-4510, hsa-miR-8082,
hsa-miR-4427, hsa-miR-92a-3p, hsa-miR-5189-5p, hsa-miR-4524a-3p, hsa-miR-892b, hsa-miR-331-5p, hsa-miR-4478, hsa-miR-6837-3p, hsa-miR-5591-5p, hsa-miR-519c-5p, hsa-miR-887-5p, hsa-miR-4795-3p, hsa-miR-6753-5p, hsa-miR-578, hsa-miR-4731-5p, hsa-miR-4640-5p, hsa-miR-4666a-5p, hsa-miR-548ab, hsa-miR-3689b-3p, hsa-miR-93-3p, hsa-miR-646, hsa-miR-548w, hsa-miR-6801-3p, hsa-miR-5589-5p, hsa-miR-570-3p,
hsa-miR-7151-3p, hsa-miR-5590-3p, hsa-miR-6881-3p, hsa-miR-6513-5p, hsa-miR-6511a-5p, hsa-miR-4665-5p, hsa-miR-4753-3p, hsa-miR-145-5p, hsa-miR-6747-3p, hsa-miR-6798-5p, hsa-miR-193b-3p, hsa-miR-4659b-3p, hsa-miR-3613-3p, hsa-miR-4804-3p, hsa-miR-1915-3p, hsa-miR-8076, hsa-miR-298, hsa-miR-4709-3p, hsa-miR-324-3p, hsa-miR-6748-5p, hsa-miR-219a-1-3p, hsa-miR-548h-3p, hsa-miR-6792-3p, hsa-miR-1294, hsa-miR-519a-5p,
hsa-miR-26a-5p, hsa-miR-5193, hsa-miR-325, hsa-miR-6869-5p, hsa-miR-532-5p, hsa-miR-4638-5p, hsa-miR-4426, hsa-miR-1301-3p, hsa-miR-33a-3p, hsa-miR-4700-5p, hsa-miR-7112-5p, hsa-miR-410-3p, hsa-miR-3188, hsa-miR-3154, hsa-miR-135a-5p, hsa-miR-511-3p, hsa-miR-4766-3p, hsa-miR-599, hsa-miR-200b-5p, hsa-miR-548av-5p, hsa-miR-6746-5p, hsa-miR-6863, hsa-miR-4493, hsa-miR-636, hsa-miR-607,
hsa-miR-101-3p, hsa-miR-139-5p, hsa-miR-4320, hsa-miR-4723-5p, hsa-miR-6797-5p, hsa-miR-625-3p, hsa-miR-6794-5p, hsa-miR-5093, hsa-miR-552-3p, hsa-miR-3135b, hsa-miR-1912-3p, hsa-miR-130a-5p, hsa-miR-369-3p, hsa-miR-8063, hsa-miR-613, hsa-miR-664b-3p, hsa-miR-140-3p, hsa-miR-548p, hsa-let-7d-5p, hsa-miR-223-3p, hsa-miR-491-5p, hsa-miR-4701-3p, hsa-miR-628-5p, hsa-miR-4743-5p, hsa-miR-3609,
hsa-miR-450a-1-3p, hsa-miR-1238-3p, hsa-miR-765, hsa-miR-5684, hsa-miR-548m, hsa-miR-338-3p, hsa-miR-2054, hsa-miR-29a-5p, hsa-miR-6512-3p, hsa-miR-106a-5p, hsa-miR-4722-3p, hsa-miR-1180-5p, hsa-miR-3922-5p, hsa-miR-6825-5p, hsa-miR-6882-5p, hsa-miR-452-3p, hsa-miR-637, hsa-miR-4748, hsa-miR-6769b-3p, hsa-miR-3662, hsa-miR-4286, hsa-miR-5692c, hsa-miR-8065, hsa-miR-516b-3p, hsa-miR-6788-5p,
hsa-miR-548ap-5p, hsa-miR-301a-3p, hsa-miR-2681-5p, hsa-miR-4666a-3p, hsa-miR-188-5p, hsa-miR-3529-5p, hsa-miR-891b, hsa-miR-4525, hsa-miR-6766-5p, hsa-miR-1913, hsa-miR-371a-5p, hsa-miR-579-3p, hsa-miR-6780b-5p, hsa-miR-6817-3p, hsa-miR-302e, hsa-miR-548ah-3p, hsa-miR-1200, hsa-miR-4668-5p, hsa-miR-7977, hsa-miR-6853-3p, hsa-miR-4753-5p, hsa-miR-517a-3p, hsa-miR-4664-5p, hsa-miR-149-3p, hsa-miR-4436b-5p,
hsa-miR-6892-3p, hsa-miR-6807-5p, hsa-miR-124-3p, hsa-miR-6741-3p, hsa-miR-34b-5p, hsa-miR-3064-3p, hsa-miR-34a-5p, hsa-miR-143-3p, hsa-miR-7107-5p, hsa-miR-4638-3p, hsa-miR-4280, hsa-miR-6778-3p, hsa-miR-642b-3p, hsa-miR-4662b, hsa-miR-6845-5p, hsa-miR-374b-5p, hsa-miR-3180-5p, hsa-miR-548as-5p, hsa-miR-3685, hsa-miR-4780, hsa-miR-30e-5p, hsa-miR-6840-3p, hsa-miR-6782-5p, hsa-miR-215-5p, hsa-miR-4782-5p,
hsa-miR-4325, hsa-miR-519d-5p, hsa-miR-4777-5p, hsa-miR-10a-5p, hsa-miR-7844-5p, hsa-miR-3164, hsa-miR-548h-5p, hsa-miR-4487, hsa-miR-495-3p, hsa-miR-4430, hsa-miR-6778-5p, hsa-miR-6756-3p, hsa-miR-3145-5p, hsa-miR-21-3p, hsa-miR-524-5p, hsa-miR-299-3p, hsa-miR-6864-3p, hsa-miR-190a-3p, hsa-miR-3139, hsa-miR-548am-3p, hsa-miR-149-5p, hsa-miR-4762-5p, hsa-miR-6731-3p, hsa-miR-4324, hsa-miR-181a-2-3p,
hsa-miR-1208, hsa-miR-1976, hsa-miR-499a-3p, hsa-miR-450b-5p, hsa-miR-652-3p, hsa-miR-3165, hsa-miR-548b-3p, hsa-miR-1251-5p, hsa-miR-875-3p, hsa-miR-5787, hsa-miR-302d-3p, hsa-miR-1249-5p, hsa-miR-759, hsa-miR-4468, hsa-miR-504-5p, hsa-miR-520h, hsa-miR-3658, hsa-miR-320c, hsa-miR-7161-5p, hsa-miR-4724-5p, hsa-miR-503-3p, hsa-miR-100-3p, hsa-miR-4287, hsa-miR-138-5p, hsa-miR-495-5p,
hsa-miR-548z, hsa-miR-203a-3p, hsa-miR-3672, hsa-miR-6823-3p, hsa-miR-10b-3p, hsa-miR-4645-5p, hsa-miR-548g-5p, hsa-miR-548a-5p, hsa-miR-3144-5p, hsa-miR-4802-5p, hsa-miR-373-5p, hsa-miR-202-5p, hsa-miR-548c-3p, hsa-miR-6771-5p, hsa-miR-5196-3p, hsa-miR-7155-5p, hsa-miR-302b-5p, hsa-miR-1248, hsa-miR-7159-3p, hsa-miR-4684-5p, hsa-miR-6760-3p, hsa-miR-6754-3p, hsa-miR-6737-5p, hsa-miR-4300, hsa-miR-9-5p,
hsa-miR-203b-5p, hsa-miR-30a-3p, hsa-miR-451b, hsa-miR-148a-3p, hsa-miR-2278, hsa-miR-4673, hsa-miR-184, hsa-miR-152-3p, hsa-miR-6835-3p, hsa-miR-6895-3p, hsa-miR-5000-3p, hsa-miR-520c-3p, hsa-miR-136-5p, hsa-miR-490-3p, hsa-miR-590-5p, hsa-miR-6807-3p, hsa-miR-3182, hsa-miR-4699-3p, hsa-miR-6792-5p, hsa-miR-6821-3p, hsa-miR-6716-5p, hsa-miR-548o-5p, hsa-miR-1227-5p, hsa-miR-4800-3p, hsa-miR-4524a-5p,
hsa-miR-3936, hsa-miR-4789-5p, hsa-miR-4536-5p, hsa-miR-3661, hsa-miR-1468-3p, hsa-miR-548f-5p, hsa-miR-1273h-5p, hsa-miR-6737-3p, hsa-miR-4774-3p, hsa-miR-520c-5p, hsa-miR-1275, hsa-miR-8089, hsa-miR-6128, hsa-miR-142-5p, hsa-miR-487b-3p, hsa-miR-3616-3p, hsa-miR-3664-5p, hsa-miR-216a-5p, hsa-miR-3064-5p, hsa-miR-642a-5p, hsa-miR-4469, hsa-miR-4775, hsa-miR-363-3p, hsa-miR-520g-5p, hsa-miR-4757-5p,
hsa-miR-5010-5p, hsa-miR-6083, hsa-miR-511-5p, hsa-miR-4520-2-3p, hsa-miR-3160-3p, hsa-miR-548e-3p, hsa-miR-200c-5p, hsa-miR-1250-3p, hsa-miR-3622a-3p, hsa-miR-3921, hsa-miR-3199, hsa-miR-4784, hsa-miR-129-2-3p, hsa-miR-1287-5p, hsa-miR-103a-2-5p, hsa-miR-379-5p, hsa-miR-3065-5p, hsa-let-7i-3p, hsa-miR-3929, hsa-miR-1295b-3p, hsa-miR-6780b-3p, hsa-miR-887-3p, hsa-miR-20b-5p, hsa-miR-6889-3p, hsa-miR-3920,
hsa-miR-196b-5p, hsa-miR-4464, hsa-miR-6795-3p, hsa-miR-6732-3p, hsa-miR-4524b-5p, hsa-miR-6742-3p, hsa-miR-4667-3p, hsa-miR-4677-3p, hsa-miR-31-5p, hsa-miR-373-3p, hsa-miR-6764-5p, hsa-miR-3187-3p, hsa-miR-1228-3p, hsa-miR-3150b-3p, hsa-miR-31-3p, hsa-miR-4505, hsa-miR-616-3p, hsa-miR-3660, hsa-miR-2355-5p, hsa-miR-632, hsa-miR-548am-5p, hsa-miR-194-5p, hsa-miR-5192, hsa-miR-5681a, hsa-miR-193b-5p,
hsa-miR-1233-5p, hsa-miR-6769b-5p, hsa-miR-423-5p, hsa-miR-6732-5p, hsa-miR-455-3p, hsa-miR-4535, hsa-miR-5699-3p, hsa-miR-6884-5p, hsa-miR-6514-3p, hsa-miR-5006-3p, hsa-miR-296-3p, hsa-miR-146b-5p, hsa-miR-6765-5p, hsa-miR-4534, hsa-miR-6508-3p, hsa-miR-125b-5p, hsa-miR-4526, hsa-miR-6133, hsa-miR-3616-5p, hsa-miR-9-3p, hsa-miR-488-3p, hsa-miR-4644, hsa-miR-128-2-5p, hsa-miR-4455, hsa-miR-1285-3p,
hsa-miR-561-5p, hsa-miR-196a-3p, hsa-miR-129-1-3p, hsa-miR-4503, hsa-miR-4316, hsa-miR-4770, hsa-miR-4652-5p, hsa-miR-548ae-3p, hsa-let-7a-5p, hsa-miR-6744-3p, hsa-miR-182-5p, hsa-miR-1183, hsa-miR-551a, hsa-miR-7-5p, hsa-miR-658, hsa-miR-4744, hsa-miR-4452, hsa-miR-132-3p, hsa-miR-548d-5p, hsa-miR-181b-2-3p, hsa-miR-153-3p, hsa-miR-548ah-5p, hsa-miR-187-5p, hsa-miR-200b-3p, hsa-miR-141-3p,
hsa-miR-223-5p, hsa-miR-377-5p, hsa-miR-6501-5p, hsa-miR-133b, hsa-miR-17-5p, hsa-miR-6832-5p, hsa-miR-5187-3p, hsa-miR-6866-3p, hsa-miR-335-5p, hsa-miR-4451, hsa-miR-6749-3p, hsa-miR-339-5p, hsa-miR-3194-5p, hsa-miR-3162-3p, hsa-miR-301a-5p, hsa-miR-4271, hsa-miR-5571-3p, hsa-let-7f-1-3p, hsa-miR-1267, hsa-miR-520e-3p, hsa-miR-6820-3p, hsa-miR-1252-3p, hsa-miR-4741, hsa-miR-381-3p, hsa-miR-10b-5p,
hsa-miR-548b-5p, hsa-miR-4680-5p, hsa-miR-4483, hsa-miR-5571-5p, hsa-miR-3934-5p, hsa-miR-937-5p, hsa-miR-367-3p, hsa-miR-4793-3p, hsa-miR-4520-3p, hsa-miR-4649-3p, hsa-miR-221-5p, hsa-miR-3605-3p, hsa-miR-377-3p, hsa-miR-302f, hsa-miR-4720-3p, hsa-miR-103a-3p, hsa-miR-6760-5p, hsa-miR-4798-5p, hsa-miR-661, hsa-miR-4529-5p, hsa-miR-939-5p, hsa-miR-126-5p, hsa-miR-6756-5p, hsa-miR-4481, hsa-miR-4252,
hsa-miR-4433b-3p, hsa-miR-548au-5p, hsa-miR-597-5p, hsa-miR-6072, hsa-miR-215-3p, hsa-miR-6836-3p, hsa-miR-5088-3p, hsa-miR-643, hsa-miR-6718-5p, hsa-miR-330-3p, hsa-miR-302d-5p, hsa-miR-7154-5p, hsa-miR-630, hsa-miR-32-5p, hsa-miR-1237-3p, hsa-miR-548l, hsa-miR-6870-3p, hsa-miR-1229-5p, hsa-miR-548t-5p, hsa-miR-6819-5p, hsa-miR-6731-5p, hsa-miR-7847-3p, hsa-miR-627-3p, hsa-miR-92a-2-5p, hsa-miR-615-3p,
hsa-miR-6806-3p, hsa-miR-421, hsa-miR-520a-3p, hsa-miR-593-3p, hsa-miR-551b-3p, hsa-miR-6741-5p, hsa-miR-339-3p, hsa-miR-5003-3p, hsa-miR-4762-3p, hsa-miR-3692-5p, hsa-miR-7856-5p, hsa-miR-4495, hsa-miR-6506-5p, hsa-miR-383-3p, hsa-miR-374a-5p, hsa-miR-3688-3p, hsa-miR-3191-5p, hsa-miR-206, hsa-miR-3184-5p, hsa-miR-4789-3p, hsa-miR-7153-5p, hsa-miR-153-5p, hsa-let-7c-3p, hsa-miR-548ar-3p, hsa-miR-580-5p,
hsa-miR-8054, hsa-miR-4733-5p, hsa-miR-548k, hsa-miR-4687-3p, hsa-miR-4733-3p, hsa-miR-15b-5p, hsa-miR-6727-3p, hsa-miR-5693, hsa-miR-3127-3p, hsa-miR-5186, hsa-miR-3652, hsa-miR-3978, hsa-miR-625-5p, hsa-miR-519b-5p, hsa-miR-200a-3p, hsa-miR-34c-5p, hsa-miR-6858-3p, hsa-miR-19b-3p, hsa-miR-7114-3p, hsa-miR-25-5p, hsa-miR-6859-5p, hsa-miR-23c, hsa-miR-191-3p, hsa-miR-133a-3p, hsa-miR-18a-3p,
hsa-miR-7154-3p, hsa-miR-92b-3p, hsa-miR-365a-3p, hsa-miR-6793-5p, hsa-miR-6768-3p, hsa-miR-6736-5p, hsa-miR-4739, hsa-miR-6832-3p, hsa-miR-144-3p, hsa-miR-4707-3p, hsa-miR-7111-5p, hsa-miR-4698, hsa-miR-6810-3p, hsa-miR-8084, hsa-miR-877-3p, hsa-miR-218-5p, hsa-miR-548y, hsa-miR-2115-5p, hsa-miR-5582-3p, hsa-miR-5703, hsa-miR-4716-3p, hsa-miR-548ae-5p, hsa-miR-3150a-3p, hsa-miR-654-5p, hsa-miR-6738-5p,
hsa-miR-520d-5p, hsa-miR-591, hsa-miR-6800-3p, hsa-miR-328-3p, hsa-miR-134-5p, hsa-miR-4294, hsa-miR-4680-3p, hsa-miR-3619-5p, hsa-miR-1910-3p, hsa-miR-1306-5p, hsa-miR-30c-1-3p, hsa-miR-4456, hsa-miR-133a-5p, hsa-miR-106a-3p, hsa-miR-3909, hsa-miR-2467-5p, hsa-miR-526a-5p, hsa-miR-5697, hsa-miR-548g-3p, hsa-miR-320b, hsa-miR-6806-5p, hsa-miR-1245a, hsa-miR-920, hsa-miR-4722-5p, hsa-miR-4500,
hsa-miR-99a-5p, hsa-miR-3926, hsa-miR-548x-3p, hsa-miR-5698, hsa-miR-507, hsa-miR-380-5p, hsa-miR-6077, hsa-miR-4713-5p, hsa-miR-6771-3p, hsa-miR-1827, hsa-miR-342-5p, hsa-miR-4742-5p, hsa-miR-6875-3p, hsa-miR-6770-5p, hsa-miR-4275, hsa-miR-6831-3p, hsa-miR-595, hsa-miR-6086, hsa-miR-300, hsa-miR-513a-3p, hsa-miR-4749-3p, hsa-miR-6499-3p, hsa-let-7f-5p, hsa-miR-4309, hsa-miR-6752-5p,
hsa-miR-423-3p, hsa-miR-22-3p, hsa-miR-4480, hsa-miR-590-3p, hsa-miR-146a-3p, hsa-miR-4524b-3p, hsa-miR-23b-3p, hsa-let-7e-5p, hsa-miR-548x-5p, hsa-miR-5700, hsa-miR-767-5p, hsa-miR-3622b-3p, hsa-miR-5011-5p, hsa-let-7a-3p, hsa-miR-3175, hsa-miR-6799-5p, hsa-miR-6126, hsa-miR-101-5p, hsa-miR-128-3p, hsa-miR-4675
